# vestibulocochlear nerve structural organization

Organism: Homo sapiens
Source: Gene Ontology annotations
Aspect: biological process
Evidence codes: IEA electronic annotation

The process that contributes to the act of creating the structural organization of the vestibulocochlear nerve. This process pertains to the physical shaping of a rudimentary structure. This sensory nerve innervates the membranous labyrinth of the inner ear. The vestibular branch innervates the vestibular apparatus that senses head position changes relative to gravity. The auditory branch innervates the cochlear duct, which is connected to the three bony ossicles which transduce sound waves into fluid movement in the cochlea.

Genes annotated directly (2):
- NRP1 (neuropilin 1): involved in, IEA
- NRP2 (neuropilin 2): involved in, IEA

Identifier: GO:0021649
Synonyms: vestibulocochlear nerve structural organisation
Parent terms: is a cranial nerve structural organization; part of vestibulocochlear nerve morphogenesis
